GO term: response to stress
Species: Saccharomyces cerevisiae S288C
Database: Gene Ontology annotations
Description: Any process that results in a change in state or activity of a cell or an organism (in terms of movement, secretion, enzyme production, gene expression, etc.) as a result of a disturbance in organismal or cellular homeostasis, usually, but not necessarily, exogenous (e.g. temperature, humidity, ionizing radiation).
Identifier: GO:0006950
Parent terms: is a response to stimulus
Child terms with annotated genes: response to hypoxia (4); defense response (1); response to osmotic stress (90); response to oxidative stress (133); response to sterol depletion (1); response to heat (81); response to cold (4); response to water deprivation (6); response to wounding (1); negative regulation of translational initiation in response to stress (2); positive regulation of translational initiation in response to stress (3); cellular response to stress (879); response to anoxia (3); response to topologically incorrect protein (51); response to starvation (154); response to nitrosative stress (4); response to hydrostatic pressure (4); response to caloric restriction (1); stress response to metal ion (4)
Aspect: biological process
Further genes annotated only to more specific terms: 937
Evidence codes: IEA electronic annotation

Genes annotated directly: involved in, IEA (5):
- DFM1 (Dfm1p)
- SLT2 (mitogen-activated serine/threonine-protein kinase SLT2)
- SSK1 (mitogen-activated protein kinase kinase kinase SSK1)
- RIM15 (protein kinase RIM15)
- DER1 (derlin)
